vacuole fusion
Aspergillus nidulans FGSC A4, Gene Ontology annotations

Merging of two or more vacuoles, or of vacuoles and vesicles within a cell to form a single larger vacuole.

Identifier: GO:0097576
Parent terms: is a vacuole organization; is a organelle fusion
Child terms with annotated genes: vacuole fusion, non-autophagic (10)
Aspect: biological process
Evidence codes: IBA biological aspect of ancestor

Genes annotated directly (1):
- ANIA_10849 (putative vacuolar morphogenesis protein AvaB): involved in, IBA

Further genes annotated to more specific terms (10):
ANIA_00571, ANIA_00802, ANIA_01334, ANIA_01973, ANIA_05125, ANIA_06337, ANIA_08488, avaA, vac8, vp16
